Organism: Homo sapiens
Source: Harmonizome dataset GeneRIF Biological Term Annotations
Set type: biological term
Association: gene-biological term associations from literature-supported statements describing functions of genes
Measurement: association by literature curation

Genes (133):
- ATM (ATM serine/threonine kinase)
- PKD2 (polycystin 2, transient receptor potential cation channel)
- FGG (fibrinogen gamma chain)
- RNU4ATAC (RNA, U4atac small nuclear)
- GATA2 (GATA binding protein 2)
- ALX3 (ALX homeobox 3)
- GABRB3 (gamma-aminobutyric acid type A receptor subunit beta3)
- LPP (LIM domain containing preferred translocation partner in lipoma)
- HOXA10 (homeobox A10)
- FGFR2 (fibroblast growth factor receptor 2)
- FAM20A (FAM20A golgi associated secretory pathway pseudokinase)
- SHOX (SHOX homeobox)
- CYP26B1 (cytochrome P450 family 26 subfamily B member 1)
- ACVR2B (activin A receptor type 2B)
- XIAP (X-linked inhibitor of apoptosis)
- RB1 (RB transcriptional corepressor 1)
- FRAS1 (Fraser extracellular matrix complex subunit 1)
- AGTR2 (angiotensin II receptor type 2)
- TXNDC2 (thioredoxin domain containing 2)
- DUSP5 (dual specificity phosphatase 5)
- TNNI3 (troponin I3, cardiac type)
- GATA4 (GATA binding protein 4)
- MSX1 (msh homeobox 1)
- MTHFR (methylenetetrahydrofolate reductase)
- APOE (apolipoprotein E)
- PALM2AKAP2 (PALM2 and AKAP2 fusion)
- HRAS (HRas proto-oncogene, GTPase)
- CFAP53 (cilia and flagella associated protein 53)
- SLC26A4 (solute carrier family 26 member 4)
- PTEN (phosphatase and tensin homolog)
- ADAR (adenosine deaminase RNA specific)
- ALDH2 (aldehyde dehydrogenase 2 family member)
- CHD1L (chromodomain helicase DNA binding protein 1 like)
- ACTC1 (actin alpha cardiac muscle 1)
- CDKN2A (cyclin dependent kinase inhibitor 2A)
- SLC25A18 (solute carrier family 25 member 18)
- EYA1 (EYA transcriptional coactivator and phosphatase 1)
- TSPYL1 (TSPY like 1)
- NFATC2 (nuclear factor of activated T cells 2)
- ZBTB24 (zinc finger and BTB domain containing 24)
- ATP6V1E1 (ATPase H+ transporting V1 subunit E1)
- SHH (sonic hedgehog signaling molecule)
- WT1 (WT1 transcription factor)
- CNTNAP2 (contactin associated protein 2)
- ADAM12 (ADAM metallopeptidase domain 12)
- POU3F4 (POU class 3 homeobox 4)
- RXYLT1 (ribitol xylosyltransferase 1)
- GLI2 (GLI family zinc finger 2)
- PTPN11 (protein tyrosine phosphatase non-receptor type 11)
- RIGI (RNA sensor RIG-I)
- UMOD (uromodulin)
- WDR19 (WD repeat domain 19)
- GJA5 (gap junction protein alpha 5)
- TNNT2 (troponin T2, cardiac type)
- TFAP2A (transcription factor AP-2 alpha)
- HSPA2 (heat shock protein family A (Hsp70) member 2)
- ZEB2 (zinc finger E-box binding homeobox 2)
- SOX2 (SRY-box transcription factor 2)
- ZIC3 (Zic family zinc finger 3)
- GPC5 (glypican 5)
- GDF3 (growth differentiation factor 3)
- TP63 (tumor protein p63)
- HOXA11 (homeobox A11)
- NOG (noggin)
- FREM1 (FRAS1 related extracellular matrix 1)
- INSL3 (insulin like 3)
- HNF1B (HNF1 homeobox B)
- BMP7 (bone morphogenetic protein 7)
- CECR2 (CECR2 histone acetyl-lysine reader)
- EPHX1 (epoxide hydrolase 1)
- MTR (5-methyltetrahydrofolate-homocysteine methyltransferase)
- AHSG (alpha 2-HS glycoprotein)
- LAMB2 (laminin subunit beta 2)
- PAX6 (paired box 6)
- SOX5 (SRY-box transcription factor 5)
- STOX1 (storkhead box 1)
- SLC34A1 (solute carrier family 34 member 1)
- BMP6 (bone morphogenetic protein 6)
- PAX9 (paired box 9)
- FGF23 (fibroblast growth factor 23)
- NKX2-1 (NK2 homeobox 1)
- GRIN2B (glutamate ionotropic receptor NMDA type subunit 2B)
- MYH7 (myosin heavy chain 7)
- MIF (macrophage migration inhibitory factor)
- FGA (fibrinogen alpha chain)
- FLNA (filamin A)
- FOXC2 (forkhead box C2)
- MMP3 (matrix metallopeptidase 3)
- FGFR3 (fibroblast growth factor receptor 3)
- PAX2 (paired box 2)
- ZIC2 (Zic family zinc finger 2)
- PTGS1 (prostaglandin-endoperoxide synthase 1)
- SRY (sex determining region Y)
- ROBO2 (roundabout guidance receptor 2)
- DNMT3B (DNA methyltransferase 3 beta)
- POMT1 (protein O-mannosyltransferase 1)
- SALL4 (spalt like transcription factor 4)
- CRPPA (CDP-L-ribitol pyrophosphorylase A)
- NPHP3 (nephrocystin 3)
- TGIF1 (TGFB induced factor homeobox 1)
- RTN4R (reticulon 4 receptor)
- CHD7 (chromodomain helicase DNA binding protein 7)
- FNBP4 (formin binding protein 4)
- STRA6 (signaling receptor and transporter of retinol STRA6)
- HOXD13 (homeobox D13)
- NHEJ1 (non-homologous end joining factor 1)
- GJB2 (gap junction protein beta 2)
- MET (MET proto-oncogene, receptor tyrosine kinase)
- SOX17 (SRY-box transcription factor 17)
- SGCE (sarcoglycan epsilon)
- BMP4 (bone morphogenetic protein 4)
- TEK (TEK receptor tyrosine kinase)
- COL12A1 (collagen type XII alpha 1 chain)
- MMP20 (matrix metallopeptidase 20)
- CHN1 (chimerin 1)
- PHOX2B (paired like homeobox 2B)
- NOTCH1 (notch receptor 1)
- SIX2 (SIX homeobox 2)
- SPRY2 (sprouty RTK signaling antagonist 2)
- FGF3 (fibroblast growth factor 3)
- POR (cytochrome p450 oxidoreductase)
- MMP1 (matrix metallopeptidase 1)
- FAM20C (FAM20C golgi associated secretory pathway kinase)
- PITX2 (paired like homeodomain 2)
- H19 (H19 imprinted maternally expressed transcript)
- COL4A1 (collagen type IV alpha 1 chain)
- KRIT1 (KRIT1 ankyrin repeat containing)
- ALX4 (ALX homeobox 4)
- FOXE3 (forkhead box E3)
- ACTA2 (actin alpha 2, smooth muscle)
- OPHN1 (oligophrenin 1)
- FOXN3 (forkhead box N3)
- STAG2 (STAG2 cohesin complex component)

Gene list: anomalies
